Organism: Homo sapiens
Source: Enrichr library Rummagene transcription factors
Set type: gene sets mined from supplementary tables of open-access papers
Resource: https://rummagene.com/

Genes (13):
AMPH CNNM2 E2F1 FURIN LIMS2 MAST2 OSBPL7 PCGF2 PRSS23 RPS6KA2 SCRN2 SEL1L3 ZCCHC4

Gene list: PMC7940623-41467 2021 21725 MOESM11 ESM.xlsx-Extended Data Table 9 regulons-E2F1 E2F1
Study: PMC7940623
